Organism: Mus musculus
Source: Alliance of Genome Resources disease annotations
Evidence codes: IEA electronic annotation

Associated genes (1):
- Kcnb1 (potassium voltage gated channel, Shab-related subfamily, member 1): implicated via orthology, IEA based on KCNB1 (Hsa)

Disease: developmental and epileptic encephalopathy 26
A developmental and epileptic encephalopathy characterized by onset in the first years of life of seizures, developmental delay, intellectual disability, poor speech, and behavioral abnormalities that has material basis in heterozygous mutation in the KCNB1 gene on chromosome 20q13.
Identifier: DOID:0080461
Synonyms: DEE26; early infantile epileptic encephalopathy 26; EIEE26; epileptic encephalopathy-26; KCNB1-related disorder
Parent terms: is a early infantile epileptic encephalopathy; is a autosomal dominant disease; is a developmental and epileptic encephalopathy
